# metanephric mesenchyme morphogenesis

Organism: Mus musculus
Source: Gene Ontology annotations
Aspect: biological process
Evidence codes: IGI genetic interaction; IMP mutant phenotype

The process in which the anatomical structures of a metanephric mesenchymal tissue are generated and organized. Metanephric mesenchyme is the tissue made up of loosely connected mesenchymal cells in the metanephros.

Genes annotated directly (3):
- Bmp7 (bone morphogenetic protein 7): involved in, IGI with Smad4 PMID:15342483
- Osr1 (odd-skipped related transcription factor 1): involved in, IMP PMID:16790474
- Smad4 (SMAD family member 4): involved in, IMP PMID:15342483

Identifier: GO:0072133
Parent terms: is a kidney mesenchyme morphogenesis; part of metanephric mesenchyme development
Child terms with annotated genes: metanephric cap morphogenesis (1)
